Organism: Gallus gallus
Source: Gene Ontology annotations
Aspect: molecular function
Evidence codes: IBA biological aspect of ancestor; IEA electronic annotation; ISS sequence or structural similarity

Genes annotated directly (2):
- ALKBH4: enables, IBA
- MMACHC (methylmalonic aciduria (cobalamin deficiency) cblC type, with homocystinuria): enables, IBA; IEA; ISS

Further genes annotated to more specific terms (32):
- ALKBH1 (alkB homolog 1, histone H2A dioxygenase)
- ALKBH2 (alkB homolog 2, alpha-ketoglutarate dependent dioxygenase)
- ALKBH3 (alkB homolog 3, alpha-ketoglutaratedependent dioxygenase)
- ALKBH5 (alkB, alkylation repair homolog 5 (E. coli))
- CYP39A1 (cytochrome P450 family 39 subfamily A member 1)
- CYP51A1 (cytochrome P450 family 51 subfamily A member 1)
- FTO (FTO, alpha-ketoglutarate dependent dioxygenase)
- JMJD1C (jumonji domain containing 1C)
- JMJD6
- KDM1A
- KDM1B
- KDM2A
- KDM2B
- KDM3A
- KDM3B
- KDM4A
- KDM4B
- KDM4C
- KDM5A
- KDM5B
- KDM6A
- KDM7A
- KDM8
- METTL3 (methyltransferase like 3)
- METTL4 (methyltransferase like 4)
- MINA (MYC induced nuclear antigen)
- PHF2 (PHD finger protein 2)
- RAD23A (RAD23 homolog A, nucleotide excision repair protein)
- RAD23B (RAD23 homolog B, nucleotide excision repair protein)
- RIOX1 (ribosomal oxygenase 1)
- RSBN1 (round spermatid basic protein 1 like)
- RSBN1L (round spermatid basic protein 1 like)

GO term: demethylase activity
Catalysis of the removal of a methyl group from a substrate.
Identifier: GO:0032451
Parent terms: is a catalytic activity
Child terms with annotated genes: sterol 14-demethylase activity (2); DNA demethylase activity (5); oxidative RNA demethylase activity (7); protein demethylase activity (23)
